Organism: Aspergillus nidulans FGSC A4
Source: Gene Ontology annotations
Aspect: biological process
Evidence codes: IBA biological aspect of ancestor

Genes annotated directly (1):
- mrsA (putative mitochondrial carrier protein): involved in, IBA

GO term: iron import into the mitochondrion
The process in which iron is transported from the cytosol into the mitochondrial matrix.
Identifier: GO:0048250
Synonyms: mitochondrial iron cation transmembrane transport; mitochondrial iron transport
Parent terms: is a iron ion transmembrane transport
